Gene list: MP_BRACHYPODIA
Species: Mus musculus
Database: MSigDB 2026.2.Mm, Mammalian Phenotype Ontology
Description: decreased length of the autopod
Exact source: MP:0002772

Members (8):
- Slc10a7 (solute carrier family 10 (sodium/bile acid cotransporter family), member 7)
- Chsy1 (chondroitin sulfate synthase 1)
- Sfrp2 (secreted frizzled-related protein 2)
- Lrp4 (low density lipoprotein receptor-related protein 4)
- Gdf5 (growth differentiation factor 5)
- Hmga2 (high mobility group AT-hook 2)
- Nsdhl (NAD(P) dependent steroid dehydrogenase-like)
- Acan (aggrecan)
